Organism: Canis lupus familiaris
Source: Gene Ontology annotations
Aspect: molecular function
Evidence codes: IEA electronic annotation

Genes annotated directly: enables, IEA (8):
ALX4, DLX5, GATA3, HOXA3, HOXC4, OLIG2, POU3F3, PRRX1

GO term: HMG box domain binding
Binding to an HMG box domain, a protein domain that consists of three helices in an irregular array. HMG-box domains are found in one or more copies in HMG-box proteins, which form a large, diverse family involved in the regulation of DNA-dependent processes such as transcription, replication, and strand repair, all of which require the bending and unwinding of chromatin.
Identifier: GO:0071837
Parent terms: is a protein domain specific binding
